Compound: PQR626
Species: Homo sapiens
Database: Probes & Drugs

Targets (7):
- MTOR (mechanistic target of rapamycin kinase): biochemical pActivity 8.44; cellular pActivity 9.17
- PIK3C3 (phosphatidylinositol 3-kinase catalytic subunit type 3): cellular pActivity 7.19
- PIK3CA (phosphatidylinositol-4,5-bisphosphate 3-kinase catalytic subunit alpha): biochemical pActivity 6.54
- PIK3CB (phosphatidylinositol-4,5-bisphosphate 3-kinase catalytic subunit beta): cellular pActivity 5.84
- PIK3CD (phosphatidylinositol-4,5-bisphosphate 3-kinase catalytic subunit delta): cellular pActivity 5.46
- PIK3CG (phosphatidylinositol-4,5-bisphosphate 3-kinase catalytic subunit gamma): cellular pActivity 5.87
- PIK3R1 (phosphoinositide-3-kinase regulatory subunit 1): biochemical pActivity 6.54
